Organism: Schizosaccharomyces pombe
Source: Gene Ontology annotations
Aspect: biological process
Evidence codes: IMP mutant phenotype

Genes annotated directly (1):
- mst1 (histone acetyltransferase, KAT5 family Mst1): involved in, IMP PMID:20299449

Further genes annotated to more specific terms (3):
- sty1 (mitogen-activated protein kinase Sty1)
- wis1 (mitogen-activated protein kinase kinase Wis1)
- ckb1 (CK2 family regulatory subunit Ckb1)

GO term: positive regulation of heterochromatin formation
Any process that activates or increases the frequency, rate or extent of heterochromatin formation.
Identifier: GO:0031453
Synonyms: positive regulation of heterochromatin assembly; up regulation of heterochromatin formation; up-regulation of heterochromatin formation; upregulation of heterochromatin formation
Parent terms: is a regulation of heterochromatin formation; is a positive regulation of cellular component biogenesis; is a positive regulation of heterochromatin organization
Regulates: positively regulates heterochromatin formation
Child terms with annotated genes: positive regulation of pericentric heterochromatin formation (1); positive regulation of silent mating-type cassette heterochromatin formation (3)
